Transcription factor: Ing1 (inhibitor of growth family, member 1)
Species: Mus musculus
Database: TFLink, small- and large-scale evidence

Targets (116):
Srgap2, Psmd12, Arhgap11a, Kif2c, Cdca5, Rad51, Atg16l1, Ncapg2, Knl1, Mcm8, Nup107, Nek2, Galnt17, Nup85, Hspd1, Hspe1, Apbb2, Idh1, Pbk, Efcab11, Pofut2, Cdca2, Ticrr, Mettl4, Aplp2,
Hjurp, Blcap, Tbx15, Lrig1, Ppih, Dlgap5, Lrig3, Mki67, Tm9sf3, Kif11, Trmt6, Ect2, Ubfd1, Cdc25c, Smc2, Hmg20a, Lin54, Ramac, Man2c1, Foxm1, Lsm2, Cdc20, Hsp90aa1, Clspn, Aurkb,
Igf1r, Smad7, Sass6, Cep126, Sgo2, Mms22l, Rcc1, Fbxo5, Mybl2, Trpm8, Mis18a, Diaph3, Arhgef39, Ccne2, Tex30, Atad2, Nmrk1, Hrob, Rrm2, Pikfyve, Airim, Wee1, Pomt1, Trmt61a, Gm10941,
4933430I17Rik, Taf4b, Lrr1, Dgcr8, Zfpl1, Krit1, Trmt13, Tlk2, Tpx2, Cpeb2, Ears2, Fasn, Kpna2, Pou2f1, Ttk, Cep128, Plk1, Rnf181, Gm20715, Gle1, Pola2, Polq, Scfd2, Adpgk, Atp5pb,
Rhno1, Wdr62, Nr4a2, Pxmp2, Oscp1, Net1, Syncrip, Ankib1, Ipo11, Ube2c, Tedc1, Kctd9, Pole, Ckap2l, Cdca8, Pole3
